Organism: Homo sapiens
Source: Harmonizome dataset Sanger Dependency Map Cancer Cell Line Proteomics
Set type: cell line
Association: gene-cell line associations by differential expression of genes across cell lines
Measurement: protein expression by mass spectrometry

Higher abundance (99):
TIAL1, OSTF1, HMOX2, SYPL1, TOMM40, EFNB1, FSCN1, ARF5, BZW1, SLIT1, RPL15, SEC61B, PDZD11, RPL3, LOC100507393, TOMM5, IMPDH1, OXA1L, TRMT10C, AGPAT5, RPS9, MRPS35, KIFBP, POP1, EIF4EBP1,
GIPC2, NOL11, TOMM22, ITGA2, RBM28, EIF2S3, RANGRF, VCP, CYB5B, NCBP1, SVIP, HEATR1, TCN1, SCUBE1, DCUN1D5, CSNK1A1, CMSS1, BLM, RAB35, PMM2, PLEKHA5, DOK3, STT3A, ANXA7, KATNAL2,
NAT10, VKORC1L1, FASTKD1, DOCK6, B3GNT3, RRP7A, EIF2S2, ITGA6, TRBV7-6, JAK1, PINX1, WDR5, CDH5, RECQL, FDFT1, ESAM, FAM3C, POLR3E, TNS4, RPS27, SAR1A, DDX18, CDC42BPA, ARF6, OCIAD2,
GNPNAT1, ARL6IP1, UBE2H, RPS24, CMAS, TMED2, CAV2, ACSL3, USP7, SND1, NEO1, SF3B6, ABCG2, COL15A1, PLXNA1, S100A2, RPS15A, FASTKD2, RAB14, TIMMDC1, LRRC8A, DZIP3, GOLT1B, ANXA1

Lower abundance (100):
ABHD17B, ABLIM3, ACSL1, ADGB, ALAD, ARHGAP26, ARID1A, ARMCX4, BAG5, BEND3, BRD8, C9orf40, CAPNS2, CBX8, CCDC106, CCDC93, CD274, CDH2, CDIPT, CEBPE, CENPH, CEP131, CHEK2, CHST9, CLASP2,
CNOT10, CPPED1, CUL4A, DDI1, DDX19A, EFNA1, EXOC6B, FAM114A1, FAM169A, FUCA2, GCC2, GFER, GLA, GLUD2, GNAO1, GPC6, HAGH, HAUS8, HMGN5, HMMR, HOXC10, IFITM3, INTS10, IRF2BP1, LAMA2,
LINC01600, LOC105376613, LRRC8D, MAD2L2, MAP3K7CL, MCUR1, METTL3, MTAP, MTF2, NDC80, NDUFAF5, NEU1, NIPSNAP3A, NLRP1, NSL1, OCLN, PAAF1, PI4K2B, PNPLA8, PPIP5K2, PTPRJ, PXMP2, RCOR1, RSRC1, RUNX1,
RWDD4, SCPEP1, SDR39U1, SH3KBP1, SIRAL1, SKIC3, SMARCC2, SORCS2, SP110, STXBP1, STXBP6, TBC1D13, TBC1D5, TMA7, TRIM47, TUBA8, VMP1, VPS13C, WFIKKN2, WWC1, YTHDF3, YY1, ZCCHC3, ZNF830, ZNRF2

Set: DAN-G
cell line derived from Pancreatic Carcinoma Tumour (Cell Model Passports, SIDM00950)
Link: https://cellmodelpassports.sanger.ac.uk/passports/SIDM00950
